Organism: Mus musculus
Source: miEAA, miRTarBase mature

microRNAs (10):
mmu-miR-200a-3p, mmu-miR-141-3p, mmu-miR-668-3p, mmu-miR-340-5p, mmu-miR-223-3p, mmu-miR-674-5p, mmu-miR-301b-3p, mmu-miR-24-3p, mmu-miR-30e-5p, mmu-miR-3473d

microRNA set: Myh10
